Organism: Homo sapiens
Source: Harmonizome dataset DisGeNET Gene-Disease Associations
Set type: disease
Association: gene-disease associations curated from genetic association studies
Measurement: genetic association by data aggregation from genome-wide association and other genetic association studies

Genes (7):
- PIK3CA (phosphatidylinositol-4,5-bisphosphate 3-kinase catalytic subunit alpha)
- PIK3CD (phosphatidylinositol-4,5-bisphosphate 3-kinase catalytic subunit delta)
- B3GAT1 (beta-1,3-glucuronyltransferase 1)
- PIK3CB (phosphatidylinositol-4,5-bisphosphate 3-kinase catalytic subunit beta)
- MTOR (mechanistic target of rapamycin kinase)
- PIK3CG (phosphatidylinositol-4,5-bisphosphate 3-kinase catalytic subunit gamma)
- PTEN (phosphatase and tensin homolog)

Set: Activated Pi3 Kinase Delta Syndrome
Link: https://www.disgenet.org/browser/0/1/0/C4285730
